Transcription factor: NKX1-2 (NK1 homeobox 2)
Species: Homo sapiens
Database: ChEA3 tissue library, brain
Content: genes co-expressed with the factor in samples of this tissue

Co-expressed genes (300):
ORM2, CRIPTO, POU5F1, PIM2, H4C6, UCMA, DPPA5, TENT5B, LEFTY1, VRTN, RNASE11, CYP2S1, P2RX1, CSH1, H3C13, RP5-1155K23.4, FOXA3, ZFP42, H2BC10, H2BC14, H4C13, EPHA1, DNMT3B, TNFRSF8, PCSK9,
GUCY2EP, H2AC1, ZSCAN10, L1TD1, ERVV-2, LEFTY2, SLC38A5, KLK12, H2AC7, CDX4, H2BC12, CCR8, H3C11, H4C2, RP11-277E18.2, H3C1, H3C6, H2BC9, NODAL, ACLY, CCL1, ASS1, TRIM28, FGF4, H2BC17,
PKDCC, RP11-777B9.5, H2BC13, ESRP1, APELA, ACSS2, ALPG, H3C10, RAB19, H2BC1, DHCR24, PSORS1C2, FABP3, RP11-313I2.5, KDF1, CXorf65, C13orf42, IGFBPL1, H3C8, H4C14, H3C7, PODXL, PRKCI, CYP51A1, H2BC18,
H4C8, H2BC8, H3C15, H3C14, CNMD, SEPHS1, NLRP7, TRIM71, GRB7, H2BC11, AC104131.1, SPMIP9, CHRNA1, TEX13B, THBS4, H2BC5, USP9X, KLHL4, H2BC7, KLHDC7A, ECEL1P1, H4C11, CTNNB1, H4C16, AP1M2,
RP5-831C21.1, GAL, CCL26, DLL3, H2BC6, NEUROD4, GJA1, FZD7, PRDX1, H2AC14, LINC03040, LARGE2, SEMG1, ACER2, LIN28A, NMRK2, H4C4, HSPA8, SIM1, FADS2, H2AC4, VASH2, KLRG2, HNRNPL, H2BC4,
H2AC6, H3C2, PRPS1, HTR7, MFSD6L, F11R, SPINT1, PLAAT5, MMP23A, MPZ, OR5H8, TMEM64, LSR, CUZD1, CLDN6, CLDN7, EPCAM, H2BC21, MFAP4, DBN1, NUP205, TRAF4, HMGA1, SUPT20HL2, SLC39A14,
H2AC16, H2AC8, A4GALT, TP53I11, ETV4, KIF26A, OVOL1, HMGCR, FOXB2, STARD4, PRAMEF12, TEAD2, GPRIN3, SMARCD2, CARD11, USP44, IDO1, NTRK1, CD24, TRIM54, VASP, ACSL4, ARHGEF34P, ARL5B, CSH2,
MYCLP1, G3BP1, MCL1, DESI2, SRSF1, H4C1, JARID2, PCK2, SLC16A1, FGFR4, H3C4, GPC4, PHOX2B, TNPO1, BEND4, SENP3, INSIG1, VCP, KREMEN2, F2RL1, SEMA6A, AMBP, MAPKAPK2, AC016577.1, VWDE,
GSTP1, SLC7A5, RPS2P5, RND2, MVD, CECR2, DPPA4, KCNK5, AC004870.5, RP11-432M8.11, FASN, XKR7, CLC, NACC1, SLC7A3, MTRNR2L6, TUBB3, ABCB10P1, GFRA1, MTA2, H4C5, FGF21, RCC2, PCBP4, RBM12,
NRAS, GCN1, CAPN1, HTR3A, PPP1CC, MYCL, GPRC5C, ERBB2, RIMBP3C, HNRNPK, LRRN1, TRIM43, SCGB3A2, FRAT2, HEATR1, VAT1, MEX3C, PLA2G3, KDM6A, CCNG1, PFAS, GPR176, H4C9, FSCN1, SMPDL3B,
SQLE, PSTPIP1, SNRPN, CLIC4, KDR, SEPTIN9, CSE1L, GMIP, LYPLA1, EEF2, EIF4A1, SCD, LIN28B, GCNT2, PTK7, SLC29A1, SERPINB9, UBA1, MIB1, PCDH1, IPO7, CTAGE8, EIF3B, RRAS2, ACACA,
PERP, CSDE1, LAD1, GABRB3, NPM3, SLC6A6, FGF2, EBF3, H2BC12L, EIF4G2, H2AC21, PLCB3, SMG5, POLR3G, CALR, CFAP95, ANKRD33B, USP5, ARHGEF5, ARHGAP42, E2F1, XPOT, SDHCP2, ST6GAL1, CCT3
